Bromfenac
Homo sapiens, Harmonizome dataset HMDB Metabolites of Enzymes

Amfenac in which the the hydrogen at the 4 position of the benzoyl group is substituted by bromine. It is used for the management of ocular pain and treatment of postoperative inflammation in patients who have undergone cataract extraction. It was withdrawn from the US market in 1998, following concerns over off-label abuse and hepatic failure. (Chemical Entities of Biological Interest Ontology, CHEBI_240107)

Link: http://www.hmdb.ca/metabolites/HMDB15098
Set type: metabolite
Association: protein-metabolite associations by manual literature curation
Measurement: association by literature curation

Genes (2):
- PTGS1 (prostaglandin-endoperoxide synthase 1)
- PTGS2 (prostaglandin-endoperoxide synthase 2)
